(ER)-localized multiprotein complex, in absence of Ig heavy chains
Homo sapiens, Harmonizome dataset CORUM Protein Complexes

Link: http://mips.helmholtz-muenchen.de/genre/proj/corum/complexdetails.html?id=414
Set type: protein complex
Association: protein-protein complex associations from curated complexes
Measurement: association by literature curation

Genes (8):
PDIA4 HSPA5 P4HB SDF2L1 PPIB UGGT1 HSP90B1 HYOU1
